# regorafenib

Organism: Homo sapiens
Source: DrugCentral

Targets (11):
- KDR (kinase insert domain receptor): inhibitor; mechanism of action; pIC50 7.9; kinase
- EPHX2 (epoxide hydrolase 2): inhibitor; pIC50 9.3; enzyme
- BRAF (B-Raf proto-oncogene, serine/threonine kinase): inhibitor; mechanism of action; pIC50 7.55; kinase
- TEK (TEK receptor tyrosine kinase): pIC50 8.82; kinase
- FGFR1 (fibroblast growth factor receptor 1): pIC50 8.82; kinase
- FLT3 (fms related receptor tyrosine kinase 3): pIC50 7.09; kinase
- PDGFRB (platelet derived growth factor receptor beta): pIC50 8.82; kinase
- KIT (KIT proto-oncogene, receptor tyrosine kinase): pIC50 8.21; kinase
- GLRA1 (glycine receptor alpha 1): pEC50 5.74; ion channel
- RAF1 (Raf-1 proto-oncogene, serine/threonine kinase): pIC50 8.82; kinase
- FLT1 (fms related receptor tyrosine kinase 1): pIC50 8.82; kinase
